# osteogenesis imperfecta type 5

Organism: Rattus norvegicus
Source: Alliance of Genome Resources disease annotations
Evidence codes: IEA electronic annotation

An osteogenesis imperfecta that has material basis in mutation in the IFITM5 gene on chromosome 11p15.

Associated genes (2):
- Ifitm5 (interferon induced transmembrane protein 5): implicated via orthology, IEA based on IFITM5 (Hsa), Ifitm5 (Mmu)
- Suco (SUN domain containing ossification factor): implicated via orthology, IEA based on Suco (Mmu)

Identifier: DOID:0110344
Synonyms: IFITM5-RELATED CONDITION; OI5; OI, TYPE V; osteogenesis imperfecta type V
Parent terms: is a autosomal dominant disease; is a osteogenesis imperfecta
